Gene set: PMC5189935-pmed.1002201.s013.xlsx-HR-HER2- Deletion-9Q21 13 ERBB2
Species: Homo sapiens
Database: Enrichr library Rummagene kinases
Study: PMC5189935
Set type: gene sets mined from supplementary tables of open-access papers
Resource: https://rummagene.com/

Genes (137):
ABHD17B, SLC25A52, CCL19, SPATA31A7, POLR1E, CCL21, SMC5, CCDC107, FAM221B, KLF9, GALT, SPATA31D1, ARID3C, TLE4, FXN, CCIN, UBAP1, CNTNAP3, GDA, ZBTB5, GRHPR, DCAF12, TMEM252, PSAT1, NMRK1,
FOXD4L4, TRMT10B, UBAP2, HRCT1, TESK1, RORB, CNTFR, ALDH1B1, FBXO10, CCL27, DCTN3, PAX5, NPR2, FOXD4L5, SPATA31A5, OR13J1, CEMIP2, DNAJB5, RUSC2, FAM219A, TLE1, FOXD4L6, CFAP95, UNC13B, VPS13A,
ENTREP1, ALDH1A1, TOMM5, SPATA31E1, CNTNAP3B, MYORG, PCSK5, RECK, FOXD4L1, TRPM3, ANXA1, ATOSB, PIGO, RPP25L, IL11RA, STOML2, SIT1, TLN1, FOXD4, PRSS1, KIF24, CA9, SPATA31A6, CEP78, EXOSC3,
SPATA31D3, FRMPD1, MSMP, GNE, OSTF1, PRSS3P2, RGP1, GLIPR2, FOXB2, CD72, MAMDC2, IGFBPL1, SPATA31A1, RASEF, CARNMT1, GBA2, VCP, ZNG1A, SLC25A51, TMEM8B, TMC1, PGM5, PTAR1, TJP2, ZFAND5,
ZNG1B, NUDT2, PRSS3, PABIR1, ENHO, GCNT1, UBE2R2, GNA14, TPM2, GNAQ, CNTNAP3C, SIGMAR1, ZNG1F, ZNG1E, HINT2, DCAF10, MELK, APBA1, ARHGEF39, SPATA31C2, TRPM6, ZNG1C, DNAI1, PRSS2, RNF38,
SHB, CLTA, CREB3, RFK, PRUNE2, PIP5K1B, SPATA31C1, SPAG8, SPATA31A3, FANCG, ZCCHC7, FOXD4L3
